congenital myasthenic syndrome 3A
Rattus norvegicus, Rat Genome Database disease ontology annotations

A congenital myasthenic syndrome characterized by autosomal dominant inheritance of postsynaptic neuromuscular junction defects resulting in prolonged synaptic currents and early-onset progressive muscle weakness that has material basis in heterozygous mutation in the CHRND gene on chromosome 2q37.

Identifier: DOID:0110666
Synonyms: CMS3A; congenital myasthenic syndrome 3A, slow-channel
Parent terms: is a autosomal dominant disease; is a congenital myasthenic syndrome
Evidence codes: ISO sequence orthology; ISS sequence or structural similarity

Genes annotated directly (1):
- Chrnd (cholinergic receptor nicotinic delta subunit): ISO from OMIM; ISO from ClinVar PMID:11782989; ISS from MouseDO
